GOBP_CALCIUM_ION_HOMEOSTASIS
Mus musculus, MSigDB 2026.2.Mm, GO biological process

calcium ion homeostasis

Exact source: GO:0055074

Members (269):
Atf4, Slc8a3, Tmem178, Slc25a23, P2rx1, Cherp, Ryr3, Atp2a1, P2ry1, Snx10, Ank2, Slc37a4, Rimbp2, Hc, Fxyd1, Ccl2, Kctd17, Cacna1b, Npy1r, Calca, Psen2, Nucb2, Slc24a4, Kcnk16, Ank,
Lcn6, Camk2d, Cib2, Hcrtr1, Drd4, Casr, App, Atp2c1, Pth1r, Ywhae, Alpl, Erc1, Tmco1, Immt, Htr1b, Grid2ip, Pygm, P2ry2, Atp13a5, Bok, Gpr12, Grin1, Slc24a1, Ncs1, Micu1,
Atp2b3, Atp2b4, Calb1, Edn1, Atp2c2, Pkhd1, Sv2a, Marcksl1, Inpp4b, Trpc4, Adcy8, Trpc5, Cav1, Mcu, Cacna1c, Znhit1, Tgfb1, Wfs1, Ccl3, Cacna1d, Csrp3, Pacs2, Chga, Trpv4, Tpcn2,
Fam20a, Tunar, Kel, Cln3, Cartpt, Slc8a2, Pkd2, Cacnb2, Psen1, Cdk5, Cd40, Kcnh1, Tnfsf11, Bax, Thada, Umod, Nppc, Trpc2, Trim24, Letm1, Itpr3, Slc30a1, Tcirg1, Spp1, Tmem203,
Atp2a2, Slc24a2, Anxa6, Cib3, Sv2b, Casq2, Micu3, Atp2a3, Tmem165, Disc1, Fxn, Slc10a7, Cdh23, Atp1b1, Cdh5, Clcc1, Enpp1, Gper1, Trpv5, Pik3cb, Slc25a27, Grina, Sgcd, S100b, Rap1gds1,
Htr2c, Nt5e, Prkce, Cst5, Ccr2, Afg3l2, Rmdn3, Hexb, Myh7b, Tmtc2, Trpm8, Slc34a1, Cnga1, Stoml2, Itpr1, Ccdc3, Ccl8, Letmd1, Ednra, Cacna1e, Anxa7, Mcur1, Ntrk2, Slc35g1, Tnni3,
Wnt5a, Fzd9, Ccl5, Edn2, Pln, Prkca, Micu2, Cul5, Trpv6, Prkcb, Tspoap1, Josd2, Htr2b, Osbpl2, Grik2, Fam3a, Drd2, Fgfr3, Xk, Myo5a, Abcc6, Gcm2, Ryr1, Clstn1, Hcrtr2,
Ccr1l1, Efhc1, Chrna7, Edn3, Kdr, Erc2, Nptn, Synpo, Stim2, Trdn, Selenok, Cacnb4, Bnip3, Cyp27b1, Atp13a3, Tgm2, Gpr3, Npy, Maip1, Slc24a5, Bcl2, Herpud1, Drd3, Cacna1a, Sppl2c,
Calhm5, Calb2, Hrc, Pthlh, Nol3, Atp2b2, Slc8b1, Rgn, Trpc3, Trpa1, Smdt1, Jph2, Bak1, Dmpk, Fgfr1, Tmem64, Cav2, Vdr, Mfn2, Tmbim6, Cav3, Tex101, Vps54, Ccdc47, Grin2a,
Ryr2, Ctrc, P2rx2, Mcub, Adora1, Cngb1, Ccr1, Pdzd8, Stim1, Atp2b1, Stc1, Slc24a3, Pth, Trpc1, Selenon, Grin2b, Sypl2, Trpc7, Tmtc4, Dhrs7c, Cacna1f, F2, Wnk4, Trpc6, Fate1,
P2ry4, Apoe, Atp13a2, Dmtn, 1600014C10Rik, Atp13a1, Fgf23, Atp6v1b1, Fto, Stc2, Asph, Atp13a4, Calcb, Kl, Pml, Htr2a, Cnr1, Slc8a1, Vapb
